POU3F2 (POU class 3 homeobox 2)
Homo sapiens, ChEA3 tissue library, all tissues

Content: genes co-expressed with the factor in samples of this tissue

Co-expressed genes (300):
SATB2, LRRC7, PTPRD, ZNF547, ABI2, TOX3, PBX1, KATNBL1, RPL13P4, POU3F3, MN1, NEMF, ACAP2, BAZ2B, CTD-2062A1.2, ZNF345, VANGL2, NUS1, KCNN3, ARRDC3, FZD3, MAP2, DRAXIN, NCAM1, AC090958.1,
POU3F4, NRG4, STOX2, ENPP7P10, FRMD4A, CHL1, CUX2, TMEM108, TAFA1, ALG9, SRGAP3, TUBA1A, NR2F1, AUTS2, PGAP1, KIF1B, DCX, ADGRL3, MARCKSL1, ENC1, ZC2HC1A, EN2, ZNF704, MYT1L, RP11-317B17.4,
SCN3A, IGFBPL1, STMN1, KIAA0408, ST8SIA2, ROBO2, NIPSNAP2, TIAM2, HMGB1P39, AKAP6, DPYSL2, AFDN, FAT3, KIF21A, IGDCC4, GRM5, NDST3, SOX1, MAP1B, GTF2IP1, PLXNA4, NHSL1, DCLK1, SYT11, RUFY3,
MRPL40P1, DCLK2, CTNND2, SEMA5B, CEP170, RUNX1T1, QKI, SOX2, ELAVL2, SEPTIN3, CSRNP3, MID1, TUBB2B, DPYSL5, C3orf70, GPR137C, PTN, NCAN, DMRT2, CDC42BPA, NOVA1, CAMTA1, FGFBP3, KIAA1549, ANKRD36,
TRIM2, ANK2, NRXN1, NREP, TCF4, RP3-403A15.5, GPR22, MYEF2, CNPY1, NKAIN1, CNOT8, BASP1, RFX4, CDH4, WSCD1, EPHA3, KLHDC8A, CDK5R1, DOK5, SOX4, CNR1, SESTD1, MAPK10, LSAMP, TMEM132B,
PBX3, SLC44A5, MAGED4B, MCMBP, ARHGAP21, NBEA, SYT4, PPFIA2, CLASP2, NETO2, CRMP1, PAK3, GPM6A, REEP1, RGMA, GRIA2, ABAT, DISP2, FUT9, STMN2, TAS2R4, PTCH1, ZNF423, NAV3, MTATP8P2,
MSANTD3-TMEFF1, XKR4, DYNC1I2, PCDH19, MAP6, APC, TMSB15A, MTMR9, CNTFR, NPAS3, RP11-722G7.1, LRRTM3, ZNF519, IGDCC3, CDH2, NTM, MTND5P1, ZNF462, CSRP2, PCDHA4, KALRN, PTPRZ1, PCDH8, CACNG7, GSTA4,
AMER2, TCF12, MPPED1, SOX11, EPHB2, TRIB2, PIK3C3, DTX4, GAP43, SCN3B, CTNNA2, TAGLN3, SLAIN1, POM121L14P, SNCAIP, WNK3, KIDINS220, CCDC88A, GPC2, AGPAT4, RBFOX2, GPM6B, MAP3K13, NSG2, RP1-152L7.8,
OPHN1, FOXG1, MARCKS, PHF21B, ADGRL2, ADGRB3, DPYSL3, CRACD, LRRC55, CIMAP2, TSPAN11, ANKRD36B, HNRNPDL, SHC3, PURG, ULK2, ELAVL4, THSD7A, ZNF665, GLRA2, VPS8, SGCB, CADM2, SALL3, RSF1,
TTC3, ZBTB20, KLF7, TIA1, ZFHX4, SLITRK1, MAGI1, ZNF286B, SEMA6D, NLGN2, ASNSD1, RND2, KIF26B, ATRX, DENND2A, HMGCS1, SALL1, TRIM9, EFNB2, MAGI2, SSBP3, ASXL3, XPR1, NELL2, HSP90AA1,
EBF1, TTLL7, CACNB4, SPAG9, ZNF827, ST8SIA1, SLITRK5, GUCY1A2, DPYSL4, MLLT3, FAM78B, EBF3, CELSR2, RFTN2, TP53BP1, RAP2A, MARK1, LUZP2, TMEFF1, NES, ZBTB18, FNBP1L, CEP290, BMS1P1, PAK5,
ZMIZ1, MEX3A, SLC4A8, SCD5, LRRC3B, CCDC184, ANKRD36C, GRIA1, SLIT1, NLGN3, RP11-382A20.3, CCT6A3P, SKIDA1, SEPTIN11, SCHIP1, SLC4A10, TTYH1, SDK2, GNG3, PPP1R9A, SPC25, FAM217B, MAPKAPK5, RAB9B, TNRC6C
